microRNA set: Hypertrophic cardiomyopathy
Species: Mus musculus
Database: miEAA, KEGG mature

microRNAs (172):
mmu-miR-17-5p, mmu-miR-324-3p, mmu-miR-883a-5p, mmu-miR-3108-5p, mmu-miR-31-5p, mmu-miR-23a-3p, mmu-miR-181c-5p, mmu-miR-742-3p, mmu-miR-105, mmu-miR-758-3p, mmu-miR-142a-3p, mmu-miR-669l-5p, mmu-miR-466i-3p, mmu-miR-362-3p, mmu-miR-30e-5p, mmu-miR-686, mmu-miR-181a-5p, mmu-miR-669n, mmu-miR-410-3p, mmu-miR-883b-5p, mmu-miR-320-3p, mmu-miR-19a-3p, mmu-miR-124-3p, mmu-miR-145a-5p, mmu-miR-200a-3p,
mmu-let-7b-5p, mmu-miR-136-5p, mmu-miR-425-5p, mmu-miR-3473a, mmu-miR-34b-5p, mmu-miR-29b-3p, mmu-miR-590-3p, mmu-miR-130b-3p, mmu-miR-3473c, mmu-miR-1942, mmu-miR-384-3p, mmu-miR-214-3p, mmu-miR-15b-5p, mmu-miR-205-5p, mmu-miR-5098, mmu-miR-466f-3p, mmu-miR-185-5p, mmu-miR-218-5p, mmu-miR-669c-3p, mmu-miR-466a-3p, mmu-miR-337-3p, mmu-miR-148b-3p, mmu-miR-190a-5p, mmu-miR-24-3p, mmu-miR-16-5p,
mmu-miR-497a-5p, mmu-miR-466q, mmu-miR-29b-2-5p, mmu-miR-466d-5p, mmu-miR-802-5p, mmu-miR-203-3p, mmu-miR-19b-3p, mmu-miR-466f, mmu-miR-669b-5p, mmu-miR-3057-3p, mmu-miR-466k, mmu-miR-1907, mmu-miR-9-5p, mmu-miR-223-3p, mmu-miR-666-3p, mmu-miR-207, mmu-miR-592-5p, mmu-miR-29a-3p, mmu-miR-501-5p, mmu-miR-23b-3p, mmu-miR-26a-5p, mmu-miR-5101, mmu-miR-34a-5p, mmu-miR-1892, mmu-miR-451a,
mmu-miR-195a-5p, mmu-miR-467f, mmu-miR-350-3p, mmu-miR-344d-3p, mmu-miR-5120, mmu-miR-149-5p, mmu-miR-344e-3p, mmu-miR-199a-5p, mmu-miR-15a-5p, mmu-miR-466l-5p, mmu-miR-1190, mmu-miR-3078-5p, mmu-miR-338-5p, mmu-miR-5107-5p, mmu-miR-467g, mmu-miR-7b-5p, mmu-miR-882, mmu-miR-188-5p, mmu-miR-133a-3p, mmu-miR-346-3p, mmu-miR-1954, mmu-miR-1a-3p, mmu-miR-210-3p, mmu-miR-669m-5p, mmu-miR-296-3p,
mmu-miR-8103, mmu-miR-329-3p, mmu-miR-181d-5p, mmu-miR-466n-5p, mmu-miR-712-5p, mmu-miR-98-5p, mmu-miR-1930-5p, mmu-miR-466h-5p, mmu-miR-669p-5p, mmu-miR-466j, mmu-miR-1306-5p, mmu-miR-129-5p, mmu-miR-340-5p, mmu-miR-343, mmu-miR-1894-5p, mmu-miR-677-5p, mmu-miR-761, mmu-miR-141-3p, mmu-miR-1943-5p, mmu-miR-669m-3p, mmu-miR-3097-5p, mmu-miR-764-5p, mmu-miR-669a-5p, mmu-miR-3065-5p, mmu-miR-291b-3p,
mmu-miR-466e-3p, mmu-miR-1960, mmu-miR-669f-5p, mmu-miR-466d-3p, mmu-miR-1192, mmu-miR-144-3p, mmu-miR-875-5p, mmu-miR-2136, mmu-miR-1968-5p, mmu-miR-181b-5p, mmu-miR-322-5p, mmu-miR-466i-5p, mmu-let-7i-5p, mmu-miR-664-3p, mmu-miR-298-5p, mmu-miR-709, mmu-miR-301b-3p, mmu-miR-495-3p, mmu-miR-363-5p, mmu-miR-153-3p, mmu-miR-335-3p, mmu-miR-351-5p, mmu-miR-1906, mmu-miR-3090-5p, mmu-miR-669f-3p,
mmu-miR-125b-5p, mmu-miR-692, mmu-miR-146a-5p, mmu-miR-212-5p, mmu-miR-494-3p, mmu-miR-335-5p, mmu-miR-1902, mmu-miR-410-5p, mmu-miR-126a-3p, mmu-miR-409-5p, mmu-miR-297b-3p, mmu-miR-152-3p, mmu-miR-148a-3p, mmu-miR-18a-5p, mmu-let-7e-5p, mmu-miR-362-5p, mmu-miR-3071-5p, mmu-miR-466m-5p, mmu-miR-706, mmu-miR-5104, mmu-miR-466n-3p, mmu-miR-101b-3p
